Organism: Homo sapiens
Source: Enrichr library lncHUB lncRNA Co-Expression
Set type: genes whose expression correlates most with the named gene across public RNA-seq samples
Resource: https://amp.pharm.mssm.edu/lnchub/

Genes (100):
C1QTNF3-AMACR HERPUD1 GLB1L2 TMEM210 MIOS KLK3 TRPV6 CAMKK2 CREB3L4 ACAD8 GLB1L3 C19orf48P CAB39L TMPRSS2 ZNF350 GCSAML SERPINB6 AMACR PTP4A3 TRIM36 ALOX15B BAIAP2 LRRC26 NKX3-1 C1QTNF9B
CPNE4 ERGIC1 FAAH DCXR CST2 CRLS1 DACH2 SGSM3 C1QTNF9 IZUMO1 STARD3NL SORD FYRD1 CST1 SRARP SIM2 KLK15 CBLL1 AZGP1 MESP1 FKBP1B ADRB1 SGCZ AUH CDC14A
GLRX2 BBS4 CYP2U1 NAAA SYTL1 NCAPD3 ANO7 RABEP2 ZNF589 STEAP1 TBPL1 SLC43A1 THYN1 ABHD2 TTC6 SLC2A12 PRAC2 SEL1L ATP2C1 PNPLA7 FAM3B RFPL2 GPX5 YIPF1 STEAP2
RAB3B SLC38A11 CCDC83 ZP1 SPDEF TECPR1 MTARC1 DHRS7 DUS1L HOXB13 PAOX LENG9 RNF157 CHRNA2 HMG20B BHLHA15 SLC45A3 MIPEP KLK4 CST4 TRPM4 SCAND3 PRAC1 PDLIM5 TXNDC16

Set: LINC02841
